CHRNA9 (Homo sapiens): relations recorded in curated interaction databases

CHRNA9 interacts with ANKRD10 (IntAct/BioGRID) [PMID 28514442]; ATF6B (BioGRID) [PMID 26186194]; ATP11C (BioGRID) [PMID 26186194]; BTN2A2 (IntAct/BioGRID) [PMID 26186194, 28514442, 33961781]; C1orf43 (IntAct/BioGRID) [PMID 26186194, 28514442, 33961781]; CCPG1 (IntAct/BioGRID) [PMID 26186194, 28514442, 33961781]; CELSR1 (BioGRID) [PMID 26186194]; CHEK1 (IntAct/BioGRID) [PMID 26186194, 28514442, 33961781]; CISD2 (IntAct/BioGRID) [PMID 26186194, 28514442, 33961781]; CKAP4 (IntAct/BioGRID) [PMID 26186194, 28514442, 33961781]; DDRGK1 (IntAct/BioGRID) [PMID 26186194, 28514442]; DHRS7 (IntAct/BioGRID) [PMID 26186194, 28514442, 33961781]; DIPK2A (BioGRID) [PMID 26186194]; DNAJC18 (IntAct/BioGRID) [PMID 26186194, 28514442, 33961781]; DNAJC30 (IntAct/BioGRID) [PMID 26186194, 28514442, 33961781]; DROSHA (IntAct/BioGRID) [PMID 26186194, 28514442, 33961781]; EIF2AK3 (IntAct/BioGRID) [PMID 26186194, 28514442, 33961781]; ENTREP3 (BioGRID) [PMID 26186194]; EPHX1 (BioGRID) [PMID 26186194]; ERGIC2 (BioGRID) [PMID 26186194]; FAM76B (BioGRID) [PMID 26186194]; FUT8 (BioGRID) [PMID 26186194]; GHDC (IntAct/BioGRID) [PMID 26186194, 28514442, 33961781]; GOLM1 (IntAct/BioGRID) [PMID 26186194, 28514442, 33961781]; GRAMD1A (IntAct/BioGRID) [PMID 26186194, 28514442, 33961781].
CHRNA9 interacts with HMGCR (BioGRID) [PMID 26186194]; HMOX1 (BioGRID) [PMID 26186194]; HS2ST1 (BioGRID) [PMID 26186194]; HS6ST1 (IntAct/BioGRID) [PMID 26186194, 28514442, 33961781]; KIF5A (IntAct/BioGRID) [PMID 26186194, 28514442, 33961781]; KIF5B (BioGRID) [PMID 26186194]; KLC2 (IntAct/BioGRID) [PMID 26186194, 28514442, 33961781]; KLC4 (IntAct/BioGRID) [PMID 26186194, 28514442, 33961781]; LCLAT1 (BioGRID) [PMID 26186194]; LEMD2 (IntAct/BioGRID) [PMID 26186194, 28514442, 33961781]; LNPK (IntAct/BioGRID) [PMID 26186194, 28514442, 33961781]; LRRC59 (BioGRID) [PMID 26186194]; MACO1 (BioGRID) [PMID 26186194, 33961781]; MAP7 (IntAct/BioGRID) [PMID 26186194, 28514442]; MAVS (BioGRID) [PMID 26186194]; METTL9 (IntAct/BioGRID) [PMID 26186194, 28514442]; NETO2 (BioGRID) [PMID 26186194]; NUFIP2 (BioGRID) [PMID 26186194]; NUS1 (IntAct/BioGRID) [PMID 28514442, 33961781]; PBXIP1 (IntAct/BioGRID) [PMID 26186194, 28514442, 33961781]; PCDHGC3 (IntAct/BioGRID) [PMID 28514442]; PDE3B (IntAct/BioGRID) [PMID 26186194, 28514442]; PDZD8 (BioGRID) [PMID 26186194]; POLR3GL (IntAct/BioGRID) [PMID 28514442]; POM121 (IntAct/BioGRID) [PMID 26186194, 28514442, 33961781].
CHRNA9 interacts with POM121C (BioGRID) [PMID 26186194, 28514442, 33961781]; POMGNT2 (BioGRID) [PMID 26186194]; PPP1R15B (IntAct/BioGRID) [PMID 26186194, 28514442, 33961781]; RER1 (BioGRID) [PMID 26186194]; SLC12A9 (BioGRID) [PMID 26186194]; SLC30A1 (IntAct/BioGRID) [PMID 26186194, 28514442, 33961781]; SLC30A5 (IntAct/BioGRID) [PMID 26186194, 28514442, 33961781]; SLC30A6 (IntAct/BioGRID) [PMID 26186194, 28514442, 33961781]; SLC30A7 (IntAct/BioGRID) [PMID 26186194, 28514442, 33961781]; SNX14 (IntAct/BioGRID) [PMID 26186194, 28514442, 33961781]; SPECC1L (IntAct/BioGRID) [PMID 26186194, 28514442]; ST7 (IntAct/BioGRID) [PMID 26186194, 28514442, 33961781]; TIMM29 (IntAct/BioGRID) [PMID 26186194, 28514442, 33961781]; TMEM120B (IntAct/BioGRID) [PMID 26186194, 28514442]; TMEM131L (BioGRID) [PMID 26186194]; TMEM268 (IntAct/BioGRID) [PMID 28514442]; TMEM39A (IntAct/BioGRID) [PMID 26186194, 28514442, 33961781]; TMEM39B (IntAct/BioGRID) [PMID 26186194, 28514442]; TMUB1 (IntAct/BioGRID) [PMID 26186194, 28514442]; TMX2 (BioGRID) [PMID 26186194]; YKT6 (IntAct/BioGRID) [PMID 26186194, 28514442, 33961781]; ZDHHC9 (IntAct/BioGRID) [PMID 26186194, 28514442, 33961781]; ZIC2 (BioGRID) [PMID 33961781]; ZNF785 (IntAct/BioGRID) [PMID 28514442, 33961781].
CHRNA9 is in a complex with CHRNA10 (CORUM) [PMID 11752216].